Gene list: Mast Cell Undefined Mouse
Species: Mus musculus
Database: Enrichr library CellMarker 2024
Set type: marker genes of a cell type
Resource: http://bio-bigdata.hrbmu.edu.cn/CellMarker/

Genes (11):
Kit Il5ra Fcer1a Ms4a2 Gzmb Il6ra Fut4 Il3ra FCGR1A Csf2ra Cr2
